# regulation of phosphatidylinositol 3-kinase signaling (GO:0014066)

Organism: Danio rerio
Source: FishEnrichr library GO Biological Process 2018
Set type: genes annotated to a Gene Ontology biological process

Genes (11):
cep55l, dipk2aa, dipk2ab, lepa, lepb, pdgfaa, pdgfab, pdgfba, pdgfbb, pdgfc, pdgfd
